Organism: Mus musculus
Source: miEAA, GO Annotations indirect mature

microRNAs (5):
mmu-miR-340-5p, mmu-miR-190a-5p, mmu-miR-7b-5p, mmu-miR-34b-5p, mmu-miR-425-5p

microRNA set: negative regulation of cell proliferation involved in contact inhibition (GO:0060244)
